Organism: Homo sapiens
Source: Gene Ontology annotations
Aspect: biological process
Evidence codes: NAS non-traceable author statement

Genes annotated directly (1):
- UPP2: involved in, NAS PMID:11278417

Further genes annotated to more specific terms (2):
- CDA (cytidine deaminase)
- UPP1

GO term: uridine metabolic process
The chemical reactions and pathways involving uridine, uracil riboside, a ribonucleoside very widely distributed but occurring almost entirely as phosphoric esters in ribonucleotides and ribonucleic acids.
Identifier: GO:0046108
Synonyms: uridine metabolism
Parent terms: is a pyrimidine ribonucleoside metabolic process
Child terms with annotated genes: uridine catabolic process (2); uridine biosynthetic process (1)
